YAP1
Homo sapiens, miEAA, NPInter mature

microRNAs (109):
hsa-miR-190a-5p, hsa-miR-548d-3p, hsa-miR-622, hsa-miR-607, hsa-miR-620, hsa-miR-3143, hsa-miR-708-3p, hsa-miR-182-3p, hsa-miR-544b, hsa-miR-124-3p, hsa-miR-346, hsa-miR-595, hsa-miR-200a-5p, hsa-miR-4311, hsa-miR-424-3p, hsa-miR-141-3p, hsa-miR-30c-2-3p, hsa-miR-99a-3p, hsa-miR-383-5p, hsa-miR-3118, hsa-miR-190b-5p, hsa-miR-3121-3p, hsa-miR-195-3p, hsa-miR-497-3p, hsa-miR-27b-3p,
hsa-miR-498-5p, hsa-miR-3065-3p, hsa-miR-10b-3p, hsa-miR-142-3p, hsa-miR-1263, hsa-miR-1270, hsa-miR-22-3p, hsa-miR-146b-3p, hsa-miR-15b-3p, hsa-miR-302b-3p, hsa-miR-205-3p, hsa-miR-1323, hsa-miR-9-3p, hsa-miR-495-3p, hsa-miR-30c-1-3p, hsa-miR-580-3p, hsa-miR-183-3p, hsa-miR-802, hsa-miR-592, hsa-miR-517-5p, hsa-miR-548k, hsa-miR-16-2-3p, hsa-miR-590-3p, hsa-miR-18a-3p, hsa-miR-379-3p,
hsa-miR-6838-5p, hsa-miR-494-3p, hsa-miR-3140-3p, hsa-miR-589-3p, hsa-miR-892b, hsa-miR-1226-3p, hsa-miR-98-5p, hsa-miR-146a-3p, hsa-miR-889-3p, hsa-miR-2116-3p, hsa-miR-3163, hsa-miR-513a-3p, hsa-miR-135a-3p, hsa-miR-1264, hsa-miR-27a-3p, hsa-miR-3135a, hsa-miR-532-3p, hsa-miR-376c-3p, hsa-miR-18b-3p, hsa-miR-548p, hsa-miR-148a-3p, hsa-miR-2052, hsa-miR-877-3p, hsa-miR-21-3p, hsa-miR-1305,
hsa-miR-548m, hsa-miR-548l, hsa-miR-194-5p, hsa-miR-515-3p, hsa-miR-302d-3p, hsa-miR-380-3p, hsa-miR-576-3p, hsa-miR-150-3p, hsa-miR-625-3p, hsa-miR-411-3p, hsa-miR-3123, hsa-miR-187-3p, hsa-miR-543, hsa-miR-875-3p, hsa-miR-32-3p, hsa-miR-569, hsa-miR-4293, hsa-miR-340-3p, hsa-miR-2117, hsa-miR-3159, hsa-miR-1283, hsa-miR-548o-3p, hsa-miR-3136-5p, hsa-miR-583, hsa-miR-15a-3p,
hsa-miR-524-3p, hsa-miR-186-3p, hsa-miR-99b-3p, hsa-miR-3128, hsa-miR-545-3p, hsa-miR-570-3p, hsa-miR-16-1-3p, hsa-miR-493-3p, hsa-miR-551b-3p
